Phenotype: sensitive to nickel
Species: Schizosaccharomyces pombe
Database: PomBase single-locus phenotype annotations
Description: A phenotype observed in the vegetative growth phase of the life cycle in which cells show increased sensitivity to nickel ions. Cells stop growing (and may die) at a concentration of nickel ions that allows wild type cells to grow.
Identifier: FYPO:0000751
Synonyms: hypersensitive to nickel; sensitive to nickel during vegetative growth; sensitive to nickel ions
Parent terms: is a increased sensitivity to chemical during vegetative growth

Genes whose perturbation gives this phenotype (9):
- cut4 (anaphase-promoting complex platform subcomplex scaffold subunit Apc1): cut4-533 (unknown, Not assayed or wild type, cell growth assay) PMID:8918880
- vps32 (ESCRT-III subunit protein Vps32): vps32delta (deletion, cell growth assay) PMID:29856841
- his3 (bifunctional histidinol-phosphate aminotransferase/imidazole acetol phosphate transaminase His3): his3- (unknown, Not assayed or wild type, cell growth assay) PMID:16444015
- did4 (ESCRT-III subunit protein DID4): did4delta (deletion, cell growth assay) PMID:29856841
- vps25 (ESCRT-II subunit protein VPS25): vps25delta (deletion, cell growth assay) PMID:29856841
- dot2 (ESCRT-II subunit protein Dot2): dot2delta (deletion, cell growth assay) PMID:29856841
- vps36 (ESCRT-II subunit protein VPS36): vps36delta (deletion, cell growth assay) PMID:29856841
- sst4 (ESCRT 0 complex subunit sst4): sst4delta (deletion, cell growth assay) PMID:29856841
- vps20 (ESCRT-III subunit protein VPS20): vps20delta (deletion, cell growth assay) PMID:29856841
